Giant_cell_tumor_cell_line
Homo sapiens, Enrichr library Jensen TISSUES

Set type: genes or proteins expressed in a tissue or cell type
Resource: http://tissues.jensenlab.org/

Genes (13):
- DOCK11 (dedicator of cytokinesis 11)
- FLVCR2 (FLVCR choline and putative heme transporter 2)
- FOXL2 (forkhead box L2)
- GAA (alpha glucosidase)
- GLYAT (glycine-N-acyltransferase)
- GOLT1B (golgi transport 1B)
- HSA-MIR-371A-3P
- INTS13 (integrator complex subunit 13)
- MED13 (mediator complex subunit 13)
- SLC18A1 (solute carrier family 18 member A1)
- TANC1 (tetratricopeptide repeat, ankyrin repeat and coiled-coil containing 1)
- TSHZ1 (teashirt zinc finger homeobox 1)
- TTC3 (tetratricopeptide repeat domain 3)
